# ALDH1A2

Organism: Homo sapiens
Source: miEAA, miRTarBase mature

microRNAs (23):
- hsa-miR-6793-3p
- hsa-miR-660-3p
- hsa-miR-3156-3p
- hsa-miR-204-5p
- hsa-miR-4287
- hsa-miR-4733-5p
- hsa-miR-5193
- hsa-miR-621
- hsa-miR-10a-5p
- hsa-miR-4301
- hsa-miR-155-5p
- hsa-miR-5002-5p
- hsa-miR-615-3p
- hsa-miR-4685-3p
- hsa-miR-4268
- hsa-miR-211-5p
- hsa-miR-2355-5p
- hsa-miR-6832-3p
- hsa-miR-193b-3p
- hsa-miR-3679-3p
- hsa-miR-6749-3p
- hsa-miR-195-3p
- hsa-miR-16-2-3p
